# D-566MG

Organism: Homo sapiens
Source: Harmonizome dataset GDSC Cell Line Gene Expression Profiles
Set type: cell line
Association: gene-cell line associations by differential expression of gene across cell lines
Measurement: gene expression by microarray

High expression (85):
RAB23, HTR1F, ABCF2, COL10A1, PDAP1, ASPN, TAGLN, TMEM43, MYH9, PRRX1, COPS6, EIF3I, CALD1, GARS1, CCN4, SRF, TPM4, EIF5, CH25H, CADM3, NGF, FTSJ1, ENPP1, PDCD1LG2, FAP,
CCT6A, EDC3, PSMG1, GADD45A, POLR3C, SYNC, KCNK2, POLR1E, TRAPPC3, PDCD5, GNL3, ASNS, PLN, ORC5, SULF1, IFT56, TNFRSF12A, AVEN, ADAM12, OPA3, BAG2, CLIC4, KCTD15, SH3BGR, STK17A,
POLD2, DAPK3, EIF5A, CHCHD3, PDE1C, OXSR1, LANCL2, TNFSF4, SYNCRIP, TAC1, RANGAP1, IL13RA2, STAC, CUL1, BGN, RANBP1, CCN2, ECHDC1, KPNA4, POLR1F, RNH1, KCTD9, ADGRA2, SLC25A32, PTX3,
ACTA2, GLIPR1, BCL7B, RPP14, LOXL1, PSMC2, PNMA1, THOC5, BUD31, EN1

Low expression (282):
STAMBP ZNF442 NCR2 A4GALT RAB11FIP1 CADM4 SH3TC1 KCNC1 TRAF3IP3 COX15 TLX3 GRAMD1C VEGFD CPEB3 KIR2DL3 RPS6KA1 USP6 CRYBB3 PHF24 HSPA1L AKAP5 SYT5 CDIPT KCNH6 DIDO1
NDUFS1 ARHGAP24 MYT1 MTSS1 ETV2 ANKRD55 FRMPD1 LENEP NR5A2 DPEP2 LRP2 NELFA PRY JADE2 CRNN SHANK1 SCGB1A1 MAP3K11 PNLIPRP2 CRYGA GP2 TNMD GPR18 TAC3 KCNG2
CAMP NHLRC2 AGAP4 CSNK1D HSPA1A GJD2 GRIK4 CBLN1 CCR3 DCSTAMP PI15 CRYGC IL12B CNKSR2 CORO2A LY75 TF POU4F2 CTSW VAMP1 CX3CL1 MED13 RGS14 NCAN PDZK1IP1
CACNA1S ADGRF5 PPL DCC FBXO2 MGMT VWA5A CPLX3 ZMYM2 SCGB1D2 CACNA1I MMRN1 PRKG2 LOC440792 EGFL7 B3GALT1 NF1 BLTP1 CFHR5 LTB RAB40C SEC24C LST1 HSD17B7 NXPE4
SALL2 IL18R1 PTH2R GORASP2 SLC44A4 IGHMBP2 LCN1 SPINK5 INSL6 WBP2 WIPF2 RPE65 IGSF1 TRPM6 GPR6 NCOA3 SMAD9 DSC2 CCR2 CD79A CSF2RB ZNF142 GRTP1 STAT6 LOC284244
CD1B MAGEL2 PATJ SVIL MB IDI1 CHRNB4 SPIN2A JMJD6 FGF17 PIN1P1 PRRG4 SEMA6B GPR19 ASIP SLC6A16 JCHAIN RAPSN ALDOAP2 CYP1A1 PGS1 FBXW10B ZMYND8 ZFC3H1 LMTK2
CYP4F12 RAB20 TP73 CA5B GSC2 MYF6 TESMIN ICAM2 PLA2G2E PROC CD1D PLG DUOX2 RNF25 NDUFB6 ACSM3 REM1 OR1F2P P2RX3 LALBA HGF DDC SNCB DCAF7 AZU1
KCNK7 PTGIR HOXD3 ULK4 ALPG STN1 TFEC PRODH2 MPPED1 KCND1 LGALS7 TAL1 INPP5J MYH4 EDN2 ARHGEF16 FCER1A H4C4 SPSB3 CHD2 NIPBL UPK2 ATP7B PRSS16 BAZ2B
KLRD1 PARD6B MAT1A IL23A MYOC H3C11 DBP WIF1 SOX3 LAMB4 LMBR1L LANCL1 MSH4 APBB3 PRAME NCF4 GAK TREX2 FKBP5 PER1 KRT38 LILRB5 CD177 EPOR INSL4
PIP5K1B FLRT3 CPS1-IT1 AP3B2 FGF16 CYP4A11 PTPRD TNN CLCN2 PGRMC2 SNCAIP SPOCK3 GALR3 MARCHF6 IGHD SMCP CCL5 OTC ACSBG2 KHDC4 OSBP SLC22A8 TM9SF3 CALCOCO1 MAP3K9
BPTF CYP3A4 SPICE1 FTCD H2AC16 NLK RAPGEF5 MYBPH CDK2AP2 DHRS12 POLR1D IL24 DAO LCN2 KRT12 SEMA3D PHF1 ATP8B1 PLEK2 ATP5ME GFRA4 IL36RN OSBPL2 HRG UGT8
RFPL3S EDDM3B SPRR2C ATP8B4 FKBP6 USP34 CSN2
